Gene set: PMC5042386 F2
Species: Homo sapiens
Database: Enrichr library PFOCR Pathways 2023
Study: PMC5042386
Set type: genes read from a pathway figure of a published paper
Resource: https://pfocr.wikipathways.org/

Genes (15):
- TAFAZZIN (tafazzin, phospholipid-lysophospholipid transacylase)
- TEAD4 (TEA domain transcription factor 4)
- LATS2 (large tumor suppressor kinase 2)
- LATS1 (large tumor suppressor kinase 1)
- AMOT (angiomotin)
- PALS1 (protein associated with LIN7 1, MAGUK p55 family member)
- MPDZ (multiple PDZ domain crumbs cell polarity complex component)
- APC (APC regulator of Wnt signaling pathway)
- NF2 (NF2, moesin-ezrin-radixin like (MERLIN) tumor suppressor)
- PATJ (PATJ crumbs cell polarity complex component)
- TEAD1 (TEA domain transcription factor 1)
- MST1 (macrophage stimulating 1)
- TEAD2 (TEA domain transcription factor 2)
- PTPN14 (protein tyrosine phosphatase non-receptor type 14)
- TEAD3 (TEA domain transcription factor 3)
